Organism: Homo sapiens
Source: Enrichr library Orphanet Augmented 2021
Set type: genes associated with a disease
Resource: http://www.orphadata.org/

Genes (101):
- ADAMTS12 (ADAM metallopeptidase with thrombospondin type 1 motif 12)
- ADAMTSL1 (ADAMTS like 1)
- AFAP1L1 (actin filament associated protein 1 like 1)
- AKAP12 (A-kinase anchoring protein 12)
- AMOTL2 (angiomotin like 2)
- ANGPTL2 (angiopoietin like 2)
- ANTXR1 (ANTXR cell adhesion molecule 1)
- ARSJ (arylsulfatase family member J)
- AXL (AXL receptor tyrosine kinase)
- C1QTNF1 (C1q and TNF related 1)
- C1QTNF5 (C1q and TNF related 5)
- CALD1 (caldesmon 1)
- CAV1 (caveolin 1)
- CAV2 (caveolin 2)
- CAVIN1 (caveolae associated protein 1)
- CCDC80 (coiled-coil domain containing 80)
- CCN1 (cellular communication network factor 1)
- CCN2 (cellular communication network factor 2)
- CDH11 (cadherin 11)
- CHST3 (carbohydrate sulfotransferase 3)
- CNN3 (calponin 3)
- COL12A1 (collagen type XII alpha 1 chain)
- COL16A1 (collagen type XVI alpha 1 chain)
- COL1A1 (collagen type I alpha 1 chain)
- COL4A1 (collagen type IV alpha 1 chain)
- COL4A2 (collagen type IV alpha 2 chain)
- COL5A2 (collagen type V alpha 2 chain)
- COL6A1 (collagen type VI alpha 1 chain)
- CSPG4 (chondroitin sulfate proteoglycan 4)
- DDR2 (discoidin domain receptor tyrosine kinase 2)
- DENND2B (DENN domain containing 2B)
- DKK3 (dickkopf Wnt signaling pathway inhibitor 3)
- DLC1 (DLC1 Rho GTPase activating protein)
- EDIL3 (EGF like and discoidin domains 3)
- EDNRA (endothelin receptor type A)
- EFEMP1 (EGF-like fibulin extracellular matrix protein 1)
- EGFR (epidermal growth factor receptor)
- EHD2 (EH domain containing 2)
- EMP1 (epithelial membrane protein 1)
- EPHA2 (EPH receptor A2)
- EVA1A (eva-1 homolog A, regulator of programmed cell death)
- FAM114A1 (family with sequence similarity 114 member A1)
- FBLIM1 (filamin binding LIM protein 1)
- FBN1 (fibrillin 1)
- FBXL7 (F-box and leucine rich repeat protein 7)
- FERMT2 (FERM domain containing kindlin 2)
- FKBP9 (FKBP prolyl isomerase 9)
- FLNC (filamin C)
- FN1 (fibronectin 1)
- FRMD6 (FERM domain containing 6)
- FSTL1 (follistatin like 1)
- GJA1 (gap junction protein alpha 1)
- GLI2 (GLI family zinc finger 2)
- GNG12 (G protein subunit gamma 12)
- GPX8 (glutathione peroxidase 8 (putative))
- HAS2 (hyaluronan synthase 2)
- HTRA1 (HtrA serine peptidase 1)
- ITGA3 (integrin subunit alpha 3)
- KIRREL1 (kirre like nephrin family adhesion molecule 1)
- LAMA4 (laminin subunit alpha 4)
- LAMB1 (laminin subunit beta 1)
- LHFPL6 (LHFPL tetraspan subfamily member 6)
- LOX (lysyl oxidase)
- LOXL2 (lysyl oxidase like 2)
- LUM (lumican)
- MCAM (melanoma cell adhesion molecule)
- MMP2 (matrix metallopeptidase 2)
- MXRA7 (matrix remodeling associated 7)
- NAV2 (neuron navigator 2)
- NNMT (nicotinamide N-methyltransferase)
- NTN4 (netrin 4)
- OSMR (oncostatin M receptor)
- P4HA2 (prolyl 4-hydroxylase subunit alpha 2)
- PARVA (parvin alpha)
- PCDH18 (protocadherin 18)
- PDLIM4 (PDZ and LIM domain 4)
- PHLDB1 (pleckstrin homology like domain family B member 1)
- PLAT (plasminogen activator, tissue type)
- PLOD2 (procollagen-lysine,2-oxoglutarate 5-dioxygenase 2)
- PLS3 (plastin 3)
- POSTN (periostin)
- PRRX1 (paired related homeobox 1)
- PTPN21 (protein tyrosine phosphatase non-receptor type 21)
- RAI14 (retinoic acid induced 14)
- RGS4 (regulator of G protein signaling 4)
- RND3 (Rho family GTPase 3)
- S100A16 (S100 calcium binding protein A16)
- SLIT2 (slit guidance ligand 2)
- SNAI2 (snail family transcriptional repressor 2)
- SNX7 (sorting nexin 7)
- SPRY4 (sprouty RTK signaling antagonist 4)
- SRPX (sushi repeat containing protein X-linked)
- SRPX2 (sushi repeat containing protein X-linked 2)
- SYDE1 (synapse defective Rho GTPase activating protein 1)
- TEAD1 (TEA domain transcription factor 1)
- TGFB1I1 (transforming growth factor beta 1 induced transcript 1)
- TIMP3 (TIMP metallopeptidase inhibitor 3)
- TNC (tenascin C)
- VEGFC (vascular endothelial growth factor C)
- WWTR1 (WW domain containing transcription regulator 1)
- YAP1 (Yes1 associated transcriptional regulator)

Gene list: Lethal hydranencephaly-diaphragmatic hernia syndrome ORPHA:480528
